# abdominal 6 dorsal multidendritic neuron ddaD

Organism: Drosophila melanogaster
Source: Alliance of Genome Resources curated wild-type expression

Any larval dorsal multidendritic neuron ddaD (FBbt:00002028) that has its soma located in some larval abdominal segment 6 (FBbt:00001753).

Genes expressed here (1):
- Gr66a (Gustatory receptor 66a): (adult stage, in situ reporter) PMID:19799768

Identifier: FBbt:00002416
Parent terms: is a larval abdominal 6 neuron; is a abdominal dorsal multidendritic neuron ddaD
